# ARX (aristaless related homeobox)

Organism: Homo sapiens
Source: ChEA3 tissue library, fibroblast
Content: genes co-expressed with the factor in samples of this tissue

Co-expressed genes (300):
AC078899.4, RP11-286H14.1, CMTM2, GKN1, HMGB1P35, RPL7L1P4, AP000705.8, JAK3, FNIP1, RANP5, RP11-409K20.7, RP11-170N16.1, MARCKS, PBOV1, RP11-192C21.3, TSEN15P2, C1QL3, MAGEA8, CTD-2210A23.1, RP11-612J15.3, CEP162, RPL7P46, SEPTIN1, TRA2A, CFAP206,
AC079834.1, RPSAP63, RP11-583F2.1, EIF2S3, COL28A1, RP11-64K7.1, LYL1, CSNK1A1, BOLL, GLDN, RP11-307E17.9, CAGE1, RP11-224P11.1, NOS2P3, RAD1P1, STAT2, AC156455.2, ANKLE1, PPP1R2P5, APOF, RAP2B, CEACAM22P, TMPRSS12, OR10V2P, TBC1D3P4,
RP11-730A19.7, RP1-232L22__B.1, KCNC2, RP11-484L7.2, RP11-668G10.2, CFAP107, PPP1CB, SEC22B, GGT6, EEF1A1P36, SINHCAFP1, FRG2B, CTTN, CSPG4P12, MKNK1, ZIM2, TGM5, RP11-231P20.2, NPFFR2, MTCYBP13, RP11-74M13.4, IARS2P1, SPATA33, CNP, RSPH10B2,
ST18, UGT2B15, ANXA2P1, PATE2, MDS2, RP11-229M1.2, EEF1A1P2, NLRP12, GPS2P2, OR4K2, TFR2, EEF1GP1, COX5BP2, ADH4, STRN3, AC083863.5, RP11-99A14.1, BICC1, ZNF345, CLEC7A, RP11-524O24.2, RSPH10B, ARL11, LRRC37BP1, ASB9P1,
SPCS2P4, CHCHD4P4, FUT6, RP5-827A12.2, RP11-178C3.6, ZNF124, RP6-127F18.2, SLC52A3, TMEM105, AGER, PABPC1L, TMEM52B, PHACTR1, RPL7P31, OR4C5, RP4-803A2.2, LINC02898, RP11-288E14.2, RP11-297B17.2, MAGEB10, HRH4, RP11-107P7.6, PIGBOS1, NBPF17P, TAL1,
ZDHHC8BP, NIPSNAP3B, FGD5P1, CCDC66, DCUN1D1, ZNF662, CTD-3018O17.5, NR1I3, SGSM1, AC008074.1, C9orf57, FAAH2, RP11-76H14.2, FAM133B, RPS16P9, RPL7AP15, RP11-16F15.2, RP11-346C16.1, RP11-300I6.5, DBT, SPATA6L, ERO1A, RPL7P33, RP5-988G15.1, PTPN7,
VSIG1, RP11-415D17.1, WHAMMP3, RP4-809F4.1, RP11-368P15.1, RPS11P6, RP11-254A17.1, IYD, FAM153A, TLK1, RPL37P25, TBC1D27P, RP11-552E4.5, FAM25C, RP11-9D8.1, RP1-274L7.4, RPL3P9, RP1-19N1.1, LILRB5, OR52H1, CCDC157, SERPINA10, FKBP1C, ARID5B, RP11-809N15.3,
RP11-307A17.2, RUNX1T1, CYP4F62P, ARHGAP15, MTND2P31, AC140076.1, BNIP3P15, KARS1P2, RPS23P2, EEF1A1P25, RP1-145M24.1, RP11-428G5.7, PLA2G4E, PPP2R5C, TMIGD2, DMBT1L1, HYAL4, LRGUK, DGKB, CTD-2313J17.3, CD37, TTC6, TCF23, RPL17P2, TCERG1L,
ZNF396, ZFRP1, RNFT1P3, G6PC1, CHP1, SUPT20HL1, DNAAF1, TMC8, FAM9C, SDR42E1, RP11-50D9.1, SLAMF7, AHCYP3, ARL4AP2, ENOX2, PDE6A, KIAA0825, MICOS10P2, TMPRSS11BNL, RP11-78H18.2, CTB-134H23.3, SDCBPP2, TUT7, B3GALNT1P1, PCDHGA8,
MRLN, RP11-339B9.1, RGS13, GPR26, C4BPB, RP11-571F15.2, RP11-316E14.2, MTCO3P7, GIN1, FDPSP2, RP11-305M3.2, DPYSL2, CNOT9, LIX1, RP11-1099M24.8, KLC3, RP11-278L15.4, RP11-44N12.4, ZNF16, GRM7, ACER1, SLC26A8, ANXA13, C2orf81, AC107983.4,
RP11-40C6.2, MKRN9P, HYKK, SEC14L4, PRSS40A, ZMYND12, RPL7P12, SFTPB, CYLC2, CCDC88B, FGF22, LILRB1, ALG1L10P, TEX35, RP11-803B1.2, ETV6, AGXT, PIWIL3, SLC30A2, AMZ2P2, RPL21P23, RIN2, ZNF415P1, ABCA13, RASSF6,
AC097463.1, LY9, PHB1P3, LGMNP1, MRPS5P4, ZNF518A, PRORP, PTBP2, CLEC4M, CRTAM, FAM9B, PEX2, FAM153B, OR4A14P, RP11-267M23.6, DDX50P1, CIROZ, HYDIN, AGO3, DCDC1, ZFP14, PTCHD1, DBIL5P2, RP11-903H12.5, CXCL16
